Factor: STAT5B (signal transducer and activator of transcription 5B) (part 8 of 8)
Species: Homo sapiens
Database: GTRD 20.06
Method: at least one ChIP-seq meta-cluster of the factor in the promoter, -1000 to +100 bp from the transcription start site

Bound genes, continued:
SPNS1, SPNS3, SPOCD1, SPOCK1, SPOCK2, SPOCK3, SPON1, SPON2, SPOP, SPOPL, SPOUT1, SPP1, SPPL2A, SPPL2B, SPPL3, SPR, SPRED1, SPRED2, SPRED3, SPRING1, SPRTN, SPRY1, SPRY3, SPRY4, SPRYD3,
SPRYD4, SPRYD7, SPSB1, SPSB3, SPSB4, SPTAN1, SPTB, SPTBN1, SPTBN2, SPTBN4, SPTBN5, SPTLC1, SPTLC2, SPTLC3, SPTSSA, SPTSSB, SPTY2D1, SPX, SQLE, SQLE-DT, SQOR, SQSTM1, SRA1, SRBD1, SRC,
SRCAP, SRCAP-AS1, SRCIN1, SRD5A1, SRD5A3, SRD5A3-AS1, SREBF1, SREBF2, SREK1, SREK1IP1, SRFBP1, SRGAP1, SRGAP2, SRGAP3, SRGN, SRI, SRI-AS1, SRL, SRM, SRP14, SRP14-DT, SRP14P3, SRP14P4, SRP14P5, SRP19,
SRP54, SRP68, SRP72, SRP72P2, SRP9, SRPK1, SRPK2, SRPK3, SRPRA, SRPRB, SRR, SRRD, SRRM1, SRRM2, SRRM2-AS1, SRRM3, SRRM5, SRRT, SRSF1, SRSF10, SRSF11, SRSF12, SRSF2, SRSF3, SRSF4,
SRSF5, SRSF6, SRSF7, SRSF8, SRSF9, SRXN1, SS18, SS18L1, SS18L2, SSB, SSBP1, SSBP2, SSBP3, SSBP4, SSC4D, SSH1, SSH2, SSH3, SSNA1, SSR1, SSR1P1, SSR2, SSR3, SSR4, SSR4P1,
SSRP1, SSTR1, SSTR5, SSTR5-AS1, SSU72, SSU72-AS1, SSUH2, SSX2IP, SSX5, ST13, ST13P4, ST14, ST20, ST20-MTHFS, ST3GAL1, ST3GAL2, ST3GAL3, ST3GAL4, ST3GAL5, ST3GAL6, ST6GAL1, ST6GALNAC2, ST6GALNAC4, ST6GALNAC6, ST6GALNAC6-1,
ST7-AS1, ST7-OT4, ST7L, ST8SIA1, ST8SIA2, ST8SIA3, ST8SIA4, ST8SIA5, ST8SIA6, STAC, STAC2, STAG1, STAG1-DT, STAG2, STAG3, STAG3L3, STAG3L4, STAG3L5P, STAM, STAM-DT, STAM2, STAMBP, STAMBPL1, STAP1, STAP2,
STAR, STARD10, STARD13, STARD3, STARD3NL, STARD4, STARD5, STARD6, STARD7, STARD8, STARD9, STAT1, STAT2, STAT3, STAT4, STAT4-AS1, STAT5A, STAT5B, STAT6, STAU1, STAU2, STBD1, STEAP1, STEAP1B-AS1, STEAP3,
STEAP3-AS1, STEEP1, STIL, STIM1, STIM1-AS1, STIM2, STIM2-AS1, STIMATE, STIMATE-MUSTN1, STING1, STIP1, STK10, STK11, STK11IP, STK16, STK17A, STK17B, STK24, STK25, STK26, STK3, STK32A, STK32B, STK32C, STK33,
STK35, STK36, STK38, STK38L, STK39, STK4, STK4-DT, STK40, STKLD1, STMN1, STMN2, STMN3, STMND1, STMP1, STN1, STOM, STOML1, STOML2, STON1-GTF2A1L, STON2, STOX1, STPG1, STPG2, STPG4, STRADA,
STRADB, STRAP, STRBP, STRIP1, STRIP2, STRN, STRN3, STRN4, STS, STT3A, STT3A-AS1, STT3B, STUB1, STUB1-DT, STUM, STX10, STX11, STX12, STX16, STX16-NPEPL1, STX17, STX18, STX18-AS1, STX1B, STX2,
STX3, STX4, STX5, STX5-DT, STX6, STX7, STX8, STXBP1, STXBP2, STXBP3, STXBP4, STXBP5, STXBP5-AS1, STXBP6, STYK1, STYX, STYXL1, SUB1, SUCLA2, SUCLA2-AS1, SUCLG1, SUCLG2, SUCLG2-DT, SUCO, SUDS3,
SUFU, SUGCT, SUGCT-AS1, SUGP1, SUGP2, SUGT1, SUGT1-DT, SUGT1P1, SUGT1P3, SUGT1P4-STRA6LP, SUGT1P4-STRA6LP-CCDC180, SULF2, SULT1A1, SULT1A2, SULT1B1, SULT1C2, SULT1D1P, SULT2A1, SULT6B1, SUMF2, SUMO1, SUMO2, SUMO3, SUN1, SUN2,
SUOX, SUPT16H, SUPT20H, SUPT3H, SUPT4H1, SUPT5H, SUPT6H, SUPT7L, SUPV3L1, SURF1, SURF2, SURF4, SURF6, SUSD1, SUSD2, SUSD3, SUSD4, SUSD6, SUV39H1, SUV39H2, SUZ12, SV2A, SV2B, SV2C, SVBP,
SVIL, SVIL-AS1, SVIP, SVOPL, SWAP70, SWI5, SWSAP1, SWT1, SYAP1, SYBU, SYCE1L, SYCE2, SYCE3, SYCP1, SYCP2, SYDE2, SYF2, SYK, SYMPK, SYN1, SYNC, SYNCRIP, SYNDIG1, SYNDIG1L, SYNE1,
SYNE1-AS1, SYNE2, SYNE3-AS1, SYNGAP1, SYNGR1, SYNGR2, SYNGR3, SYNGR4, SYNJ1, SYNJ2, SYNJ2BP, SYNJ2BP-COX16, SYNPO, SYNPO2, SYNPO2L, SYNPR, SYNRG, SYP, SYPL1, SYPL1P2, SYPL2, SYS1, SYS1-DBNDD2, SYSRN, SYT1,
SYT10, SYT11, SYT12, SYT14, SYT2, SYT3, SYT4, SYT5, SYT6, SYT7, SYT8, SYT9-AS1, SYTL1, SYTL2, SYTL3, SYVN1, SZRD1, SZT2, TAB1, TAB2, TAB3, TAC1, TACC1, TACC2, TACC3,
TACO1, TACR2, TACR3-AS1, TADA1, TADA2A, TADA2B, TADA3, TAF1, TAF10, TAF11, TAF12, TAF13, TAF15, TAF1A, TAF1A-AS1, TAF1B, TAF1C, TAF1D, TAF2, TAF3, TAF4, TAF4B, TAF5, TAF5L, TAF6,
TAF6L, TAF7, TAF8, TAF9, TAF9B, TAFA2, TAFA4, TAFAZZIN, TAGAP, TAGAP-AS1, TAGLN, TAGLN2, TAL1, TALDO1, TAMALIN, TAMM41, TANC1, TANC2, TANGO2, TANGO6, TANK, TAOK1, TAOK2, TAOK3, TAP1,
TAP2, TAPBP, TAPBPL, TAPT1, TAPT1-AS1, TARBP1, TARBP2, TARDBP, TARID, TARS1, TARS2, TARS3, TAS1R1, TAS2R13, TAS2R63P, TAS2R64P, TASL, TASOR, TASOR2, TASP1, TAT-AS1, TATDN1, TATDN1P1, TATDN2, TATDN3,
TAX1BP1, TAX1BP1-AS1, TAX1BP3, TBATA, TBC1D1, TBC1D10A, TBC1D10B, TBC1D10C, TBC1D12, TBC1D13, TBC1D14, TBC1D15, TBC1D16, TBC1D17, TBC1D19, TBC1D2, TBC1D20, TBC1D21, TBC1D22A, TBC1D22B, TBC1D23, TBC1D24, TBC1D25, TBC1D2B, TBC1D30,
TBC1D31, TBC1D32, TBC1D3P7, TBC1D4, TBC1D5, TBC1D8, TBC1D8-AS1, TBC1D9, TBC1D9B, TBCA, TBCB, TBCC, TBCCD1, TBCD, TBCEL, TBCK, TBILA, TBK1, TBKBP1, TBL1X, TBL1XR1, TBL2, TBL3, TBP, TBPL1,
TBR1, TBX1, TBX18, TBX18-AS1, TBX19, TBX2, TBX20, TBX21, TBX3, TBX4, TBX6, TBXAS1, TBXT, TC2N, TCAF1, TCAIM, TCAM1P, TCEA1, TCEA2, TCEAL4, TCEANC, TCEANC2, TCERG1, TCERG1L, TCF12,
TCF15, TCF19, TCF24, TCF25, TCF3, TCF4, TCF7, TCF7L1, TCF7L1-IT1, TCF7L2, TCFL5, TCHP, TCIRG1, TCL1B, TCN2, TCOF1, TCP1, TCP11, TCP11L1, TCP11L2, TCTA, TCTN1, TCTN2, TCTN3, TDG,
TDH-AS1, TDP1, TDP2, TDRD1, TDRD10, TDRD12, TDRD3, TDRD7, TDRG1, TDRKH, TDRKH-AS1, TEAD1, TEAD3, TEC, TECPR1, TECPR2, TECR, TECRL, TEDC1, TEDC2, TEDC2-AS1, TEF, TEFM, TEKT1, TEKTIP1,
TELO2, Telomerase-vert, TEN1, TEN1-CDK3, TENM2, TENM3, TENM4, TENT2, TENT4A, TENT4B, TENT5A, TENT5B, TENT5C, TENT5C-DT, TEP1, TEPSIN, TERB1, TERC, TERF1, TERF2, TERT, TES, TESC, TESK1, TESK2,
TESMIN, TESPA1, TET1, TET2, TET3, TEX10, TEX12, TEX13D, TEX14, TEX14BP, TEX2, TEX22, TEX261, TEX264, TEX28, TEX30, TEX38, TEX41, TEX46, TEX48, TEX53, TEX56P, TEX9, TFAM, TFAP2A,
TFAP2C, TFAP2E, TFAP2E-AS1, TFAP4, TFB1M, TFB2M, TFCP2, TFCP2L1, TFDP1, TFDP2, TFE3, TFEB, TFEC, TFG, TFIP11, TFIP11-DT, TFPI2, TFPT, TFR2, TFRC, TG, TGDS, TGFA, TGFB1, TGFB1I1,
TGFB2, TGFB3, TGFBR1, TGFBR2, TGFBR3, TGFBR3L, TGFBRAP1, TGIF1, TGIF2, TGIF2-RAB5IF, TGM2, TGM5, TGM6, TGOLN2, TGS1, TH2LCRR, THADA, THAP1, THAP10, THAP11, THAP12, THAP2, THAP3, THAP4, THAP5,
THAP6, THAP7, THAP7-AS1, THAP8, THAP9, THAP9-AS1, THBD, THBS1, THBS3, THBS3-AS1, THBS4, THBS4-AS1, THEM4, THEM6, THEMIS, THEMIS2, THG1L, THNSL1, THNSL2, THOC1, THOC2, THOC3, THOC5, THOC6, THOC7,
THOP1, THPO, THRA, THRAP3, THSD7A, THTPA, THUMPD1, THUMPD2, THUMPD3, THUMPD3-AS1, THYN1, TIA1, TIAL1, TIAM1, TIAM1-AS1, TIAM2, TICAM1, TICAM2, TICRR, TIFA, TIGAR, TIGD1, TIGD2, TIGD3, TIGD4,
TIGD5, TIGD6, TIGD7, TIGIT, TIMCC, TIMELESS, TIMM10, TIMM10B, TIMM13, TIMM17A, TIMM17B, TIMM21, TIMM22, TIMM23B, TIMM29, TIMM44, TIMM50, TIMM8A, TIMM8B, TIMM9, TIMMDC1, TIMP1, TINAGL1, TINF2, TIPARP,
TIPE1, TIPE3, TIPIN, TIPRL, TIRAP, TIRAP-AS1, TJAP1, TJP1, TJP2, TJP3, TK1, TK2, TKFC, TKT, TKTL1, TLCD1, TLCD2, TLCD3A, TLCD3B, TLCD4, TLCD4-RWDD3, TLCD5, TLDC2, TLE1, TLE1-DT,
TLE2, TLE3, TLE4, TLE5, TLE6, TLK1, TLK2, TLL1, TLL2, TLN1, TLN2, TLNRD1, TLR1, TLR10, TLR3, TLR5, TLR6, TLX2, TM2D1, TM2D2, TM2D3, TM4SF19-AS1, TM4SF5, TM6SF1, TM6SF2,
TM7SF2, TM7SF3, TM9SF1, TM9SF2, TM9SF3, TM9SF4, TMA16, TMA7, TMA7B, TMBIM1, TMBIM4, TMBIM6, TMC1, TMC4, TMC5, TMC6, TMC8, TMCC1, TMCC1-DT, TMCC2, TMCC3, TMCO1, TMCO4, TMCO6, TMED1,
TMED10, TMED2, TMED3, TMED4, TMED5, TMED6, TMED7, TMED7-TICAM2, TMED8, TMED9, TMEFF2, TMEM101, TMEM102, TMEM106A, TMEM106B, TMEM106C, TMEM107, TMEM109-DT, TMEM11, TMEM11-DT, TMEM115, TMEM116, TMEM117, TMEM119, TMEM120A,
TMEM120B, TMEM121, TMEM123, TMEM123-DT, TMEM125, TMEM126A, TMEM126B, TMEM127, TMEM128, TMEM129, TMEM130, TMEM131, TMEM131L, TMEM132A, TMEM132B, TMEM132E, TMEM132E-DT, TMEM134, TMEM135, TMEM138, TMEM139, TMEM140, TMEM141, TMEM143, TMEM144,
TMEM147, TMEM147-AS1, TMEM14A, TMEM14B, TMEM14B-DT, TMEM14C, TMEM14EP, TMEM150A, TMEM154, TMEM156, TMEM158, TMEM160, TMEM161A, TMEM161B, TMEM161B-DT, TMEM164, TMEM165, TMEM167A, TMEM167B, TMEM167B-DT, TMEM168, TMEM169, TMEM170A, TMEM170B, TMEM175,
TMEM176A, TMEM176B, TMEM177, TMEM178B, TMEM179B, TMEM18, TMEM18-DT, TMEM181, TMEM182, TMEM183A, TMEM184A, TMEM184B, TMEM184B-AS1, TMEM184C, TMEM185A, TMEM185B, TMEM186, TMEM187, TMEM190, TMEM191A, TMEM192, TMEM198, TMEM198B, TMEM200A, TMEM200B,
TMEM200C, TMEM201, TMEM202, TMEM203, TMEM204, TMEM205, TMEM208, TMEM209, TMEM214, TMEM215, TMEM216, TMEM217, TMEM218, TMEM219, TMEM220-AS1, TMEM222, TMEM223, TMEM229B, TMEM230, TMEM231, TMEM232, TMEM233, TMEM234, TMEM237, TMEM238,
TMEM242, TMEM243, TMEM244, TMEM245, TMEM248, TMEM25, TMEM250, TMEM254, TMEM255B, TMEM256, TMEM256P2, TMEM258, TMEM259, TMEM26, TMEM260, TMEM263, TMEM263-DT, TMEM266, TMEM266-AS1, TMEM267, TMEM268, TMEM272, TMEM273, TMEM275, TMEM277P,
TMEM278, TMEM30A-DT, TMEM33, TMEM35B, TMEM38A, TMEM38B, TMEM39A, TMEM39B, TMEM41A, TMEM41B, TMEM42, TMEM43, TMEM44, TMEM45A, TMEM50A, TMEM50B, TMEM51-AS2, TMEM52, TMEM53, TMEM54, TMEM59, TMEM59L, TMEM60, TMEM62, TMEM63A,
TMEM63B, TMEM63C, TMEM64, TMEM65, TMEM67, TMEM68, TMEM69, TMEM70, TMEM71, TMEM72-AS1, TMEM79, TMEM80, TMEM86A, TMEM87A, TMEM87B, TMEM88, TMEM8B, TMEM9, TMEM91, TMEM92, TMEM94, TMEM97, TMEM97P1, TMEM98, TMEM9B,
TMF1, TMIE, TMIGD2, TMOD1, TMOD2, TMOD3, TMPO, TMPO-AS1, TMPOP2, TMPPE, TMPRSS11E, TMPRSS12, TMPRSS15, TMPRSS3, TMPRSS6, TMPRSS7, TMSB10, TMSB4X, TMSB4XP4, TMSB4Y, TMT1A, TMTC1, TMTC2, TMTC3, TMTC4,
TMUB1, TMUB2, TMX1, TMX2, TMX2-CTNND1, TMX3, TMX4, TNC, TNF, TNFAIP1, TNFAIP2, TNFAIP3, TNFAIP8, TNFRSF10A, TNFRSF10A-DT, TNFRSF10B, TNFRSF10D, TNFRSF11A, TNFRSF13B, TNFRSF14, TNFRSF18, TNFRSF19, TNFRSF1A, TNFRSF1B, TNFRSF21,
TNFRSF25, TNFRSF4, TNFRSF6B, TNFRSF8, TNFRSF9, TNFSF10, TNFSF11, TNFSF12, TNFSF12-TNFSF13, TNFSF13B, TNFSF14, TNFSF15, TNFSF4, TNFSF8, TNFSF9, TNIK, TNIP1, TNIP2, TNIP3, TNK1, TNK2, TNKS, TNKS2, TNKS2-DT, TNMD,
TNNC2, TNNI3, TNNT1, TNNT3, TNPO1, TNPO2, TNPO3, TNRC18, TNRC6A, TNRC6B, TNRC6C, TNS1, TNS2, TNS2-AS1, TNS3, TNS4, TNXB, TOB1, TOB1-AS1, TOB2, TOE1, TOGARAM1, TOGARAM2, TOLLIP, TOLLIP-DT,
TOM1, TOM1L1, TOM1L2, TOMM20, TOMM20L, TOMM20P2, TOMM22, TOMM22P6, TOMM34, TOMM40, TOMM40L, TOMM5, TOMM6, TOMM7, TOMM70, TONSL, TOP1, TOP1MT, TOP2A, TOP2B, TOP3A, TOP3B, TOP6BL, TOPBP1, TOPORS,
TOR1A, TOR1AIP1, TOR1AIP2, TOR1B, TOR2A, TOR3A, TOX, TOX-DT, TOX2, TOX4, TP53, TP53BP1, TP53BP2, TP53I11, TP53I13, TP53I3, TP53INP1, TP53INP2, TP53RK, TP53TG1, TP53TG5, TP63, TPBG, TPCN1, TPCN2,
TPD52, TPD52L1, TPD52L2, TPGS1, TPGS2, TPH1, TPI1, TPI1P2, TPK1, TPM1, TPM2, TPM3, TPM3P9, TPM4, TPMT, TPO, TPP1, TPP2, TPPP3, TPR, TPRA1, TPRG1, TPRG1L, TPRKB, TPRN,
TPRX1, TPSP1, TPST1, TPST2, TPT1, TPT1P5, TPTE2-AS1, TPX2, TRA2A, TRA2B, TRABD, TRABD-AS1, TRABD2B, TRAC, TRADD, TRAF1, TRAF2, TRAF3, TRAF3IP2, TRAF3IP2-AS1, TRAF3IP3, TRAF4, TRAF5, TRAF6, TRAF7,
TRAFD1, TRAIP, TRAJ1, TRAJ10, TRAJ11, TRAJ12, TRAJ13, TRAJ14, TRAJ16, TRAJ17, TRAJ18, TRAJ19, TRAJ21, TRAJ22, TRAJ25, TRAJ26, TRAJ27, TRAJ28, TRAJ32, TRAJ34, TRAJ37, TRAJ39, TRAJ42, TRAJ53, TRAJ6,
TRAJ7, TRAJ8, TRAJ9, TRAK1, TRAK2, TRAM1, TRAM2, TRAM2-AS1, TRANK1, TRAP1, TRAPPC1, TRAPPC10, TRAPPC11, TRAPPC12, TRAPPC13, TRAPPC14, TRAPPC2, TRAPPC2B, TRAPPC2L, TRAPPC3, TRAPPC4, TRAPPC5, TRAPPC6A, TRAPPC6B, TRAPPC8,
TRAPPC9, TRAT1, TRAV13-1, TRAV13-2, TRAV14DV4, TRAV16, TRAV18, TRAV2, TRAV20, TRAV22, TRAV24, TRAV25, TRAV3, TRAV31, TRAV39, TRAV6, TRAV8-3, TRAV8-6, TRBC1, TRBC2, TRBJ2-2, TRBJ2-2P, TRBJ2-3, TRBJ2-4, TRBJ2-5,
TRBJ2-6, TRBJ2-7, TRBV12-5, TRBV13, TRBV2, TRBV23OR9-2, TRBV24-1, TRBV25-1, TRBV27, TRBV30, TRBV5-1, TRBV5-5, TRBV5-6, TRBV7-5, TRBVB, TRCR1, TRDMT1, TRDV1, TREML2, TRERF1, TREX1, TREX2, TRG-AS1, TRGV1, TRGV2,
TRGV7, TRH, TRHDE, TRIAP1, TRIB1, TRIB2, TRIB3, TRIDDENT, TRIM11, TRIM13, TRIM14, TRIM15, TRIM16L, TRIM17, TRIM2, TRIM21, TRIM22, TRIM23, TRIM24, TRIM25, TRIM26, TRIM27, TRIM28, TRIM29, TRIM3,
TRIM32, TRIM33, TRIM34, TRIM35, TRIM36, TRIM37, TRIM38, TRIM39, TRIM4, TRIM40, TRIM41, TRIM44, TRIM45, TRIM46, TRIM47, TRIM5, TRIM52, TRIM55, TRIM56, TRIM59, TRIM59-IFT80, TRIM6, TRIM6-TRIM34, TRIM61, TRIM62,
TRIM65, TRIM67, TRIM68, TRIM69, TRIM7, TRIM8, TRIM9, TRIO, TRIOBP, TRIP10, TRIP11, TRIP12, TRIP13, TRIP4, TRIP6, TRIQK, TRIR, TRIT1, TRMO, TRMT1, TRMT10A, TRMT10B, TRMT10C, TRMT11, TRMT112,
TRMT112P2, TRMT13, TRMT1L, TRMT2A, TRMT2B, TRMT44, TRMT5, TRMT6, TRMT61A, TRMT61B, TRMT9B, TRMU, TRNAU1AP, TRNP1, TRNT1, TROAP, TRPC1, TRPC3, TRPC4AP, TRPC5OS, TRPC6, TRPC6P3, TRPC6P9, TRPM2, TRPM4,
TRPM7, TRPS1, TRPT1, TRPV1, TRPV2, TRPV3, TRRAP, TRUB1, TRUB2, TSACC, TSC1, TSC2, TSC22D1, TSC22D1-AS1, TSC22D2, TSC22D3, TSC22D4, TSEN15, TSEN2, TSEN34, TSEN54, TSFM, TSG101, TSGA10, TSHR,
TSHZ1, TSHZ2, TSKS, TSKU, TSKU-AS1, TSLIG1, TSLIG2, TSLIG3B, TSLIG3C, TSLP, TSN, TSNARE1, TSNAX, TSNAX-DISC1, TSNAX-DT, TSNAXIP1, TSPAN1, TSPAN10, TSPAN12, TSPAN13, TSPAN14, TSPAN17, TSPAN18, TSPAN19, TSPAN2,
TSPAN3, TSPAN31, TSPAN32, TSPAN33, TSPAN4, TSPAN5, TSPAN8, TSPAN9, TSPEAR-AS1, TSPO, TSPOAP1, TSPOAP1-AS1, TSPY26P, TSPYL1, TSPYL2, TSPYL5, TSR1, TSR2, TSR3, TSSC4, TSSK3, TSSK4, TSSK5P, TSSK6, TST,
TSTD1, TSTD2, TSTD3, TTBK1, TTBK2, TTC1, TTC12, TTC12-DT, TTC13, TTC14, TTC14-DT, TTC16, TTC17, TTC19, TTC21A, TTC21B, TTC22, TTC23, TTC23L, TTC23L-AS1, TTC24, TTC27, TTC28, TTC28-AS1, TTC29,
TTC3, TTC31, TTC32, TTC33, TTC34, TTC36-AS1, TTC38, TTC39A, TTC39B, TTC39C, TTC39C-AS1, TTC4, TTC41P, TTC5, TTC7A, TTC7B, TTC7B-AS1, TTC8, TTC9, TTC9-DT, TTC9B, TTC9C, TTF1, TTF2, TTI1,
TTI2, TTK, TTL, TTLL1, TTLL10, TTLL11, TTLL12, TTLL13, TTLL3, TTLL4, TTLL5, TTLL7, TTLL8, TTLL9, TTN, TTPAL, TTYH1, TTYH2, TTYH3, TUB, TUB-AS1, TUBA1A, TUBA1B, TUBA1C, TUBA3E,
TUBA3FP, TUBA4A, TUBA4B, TUBA8, TUBAP12, TUBAP14, TUBAP4, TUBB, TUBB2A, TUBB2B, TUBB3, TUBB4A, TUBB4B, TUBB6, TUBB8P1, TUBD1, TUBE1, TUBG1, TUBG1P, TUBG2, TUBGCP2, TUBGCP3, TUBGCP4, TUBGCP5, TUBGCP6,
TUFM, TUFT1, TUG1, TULP3, TULP4, TUNAR, TUSC2, TUSC3, TUT1, TUT4, TUT7, TVP23A, TVP23B, TWF1, TWF2, TWF2-DT, TWIST1, TWIST2, TWNK, TWSG1, TWSG1-DT, TXK, TXLNA, TXLNB, TXLNG,
TXLNGY, TXN, TXN2, TXNDC11, TXNDC12, TXNDC15, TXNDC16, TXNDC17, TXNDC5, TXNDC9, TXNDC9P1, TXNIP, TXNL1, TXNL4A, TXNL4B, TXNRD1, TXNRD2, TYK2, TYMP, TYMS, TYRO3, TYSND1, TYW1, TYW1B, TYW2,
TYW3, TYW5, TZMP1, U2AF1L4, U2AF2, U2SURP, U2SURP-AS1, U47924.2, U6, U62317.1, U62317.2, U73169.1, U8, UACA, UAP1, UAP1L1, UBA1, UBA2, UBA3, UBA5, UBA52, UBA6, UBA6-DT, UBA7, UBAC1,
UBAC2, UBAC2-AS1, UBALD1, UBALD2, UBAP1, UBAP1L, UBAP2, UBAP2L, UBASH3A, UBASH3B, UBB, UBBP4, UBC, UBE2A, UBE2B, UBE2C, UBE2D1, UBE2D2, UBE2D3, UBE2D4, UBE2E1, UBE2E2, UBE2E2-DT, UBE2E3, UBE2F,
UBE2F-SCLY, UBE2G1, UBE2G2, UBE2H, UBE2I, UBE2I-AS1, UBE2J1, UBE2J2, UBE2K, UBE2L3, UBE2L5, UBE2L6, UBE2M, UBE2N, UBE2O, UBE2Q1, UBE2Q1-AS1, UBE2Q2, UBE2Q2P1, UBE2Q2P2, UBE2R2, UBE2S, UBE2T, UBE2V1, UBE2V1P10,
UBE2V1P4, UBE2V1P6, UBE2V1P7, UBE2V2, UBE2W, UBE2Z, UBE3A, UBE3B, UBE3C, UBE3D, UBE4A, UBE4B, UBFD1, UBIAD1, UBL3, UBL4A, UBL5, UBL7, UBL7-DT, UBLCP1, UBN1, UBN2, UBOX5, UBOX5-AS1, UBP1,
UBQLN1, UBQLN1-AS1, UBQLN2, UBQLN4, UBR1, UBR2, UBR3, UBR4, UBR5, UBR7, UBTD1, UBTD2, UBTF, UBXN1, UBXN10, UBXN10-AS1, UBXN11, UBXN2A, UBXN2B, UBXN4, UBXN6, UBXN7, UBXN7-AS1, UBXN8, UCHL3,
UCHL5, UCK1, UCK2, UCKL1, UCP1, UCP2, UCP3, UEVLD, UFC1, UFD1, UFD1-AS1, UFL1, UFM1, UFSP1, UFSP2, UGCG, UGDH, UGDH-AS1, UGGT1, UGP2, UGT1A11P, UGT1A6, UGT2A1, UGT2A3, UGT2B11-AS1,
UGT2B17, UHMK1, UHRF1, UHRF2, UIMC1, ULBP1, ULBP2, ULK1, ULK2, ULK3, ULK4, UMAD1, UMODL1, UMODL1-AS1, UMPS, UNC119, UNC119B, UNC13B, UNC13D, UNC45A, UNC50, UNC5B, UNC5C, UNC79, UNC93B1,
UNG, UNK, UNKL, UNKL-AS1, UPF1, UPF2, UPF3A, UPF3B, UPK2, UPK3A, UPP1, UPP2, UPRT, UQCC1, UQCC2, UQCC3, UQCC4, UQCC5, UQCC6, UQCR10, UQCR11, UQCRB, UQCRB-AS1, UQCRC1, UQCRC2,
UQCRFS1-DT, UQCRH, UQCRQ, URAHP, URB1, URB2, URGCP, URGCP-MRPS24, URI1, URM1, UROD, UROS, USB1, USE1, USF1, USF2, USF3, USH1C, USH1G, USHBP1, USO1, USP1, USP10, USP11, USP12,
USP13, USP14, USP15, USP16, USP18, USP19, USP2, USP2-AS1, USP20, USP21, USP22, USP24, USP25, USP27X, USP27X-DT, USP28, USP3, USP3-AS1, USP30, USP31, USP32, USP33, USP34, USP34-DT, USP35,
USP36, USP37, USP38, USP38-DT, USP39, USP4, USP40, USP42, USP43, USP44, USP45, USP46, USP46-DT, USP47, USP48, USP49, USP5, USP51, USP53, USP54, USP6, USP6NL, USP7, USP7-AS1, USP8,
USP9X, USPL1, UST, UTP11, UTP14A, UTP15, UTP18, UTP20, UTP23, UTP25, UTP3, UTP4, UTP6, UTRN, UTS2B, UVRAG, UVSSA, UXS1, UXT, UXT-AS1, VAC14, VAMP1, VAMP2, VAMP3, VAMP4,
VAMP5, VAMP7, VAMP8, VANGL1, VAPA, VAPB, VARS1, VARS2, VASH1, VASH2, VASN, VASP, VAT1, VAT1L, Vault-3, VAV1, VAV2, VAV3, VAV3-AS1, VBP1, VCAM1, VCAN, VCF1, VCF2, VCL,
VCP, VCPIP1, VCPKMT, VDAC1, VDAC2, VDAC3, VDR, VEGFA, VEGFB, VEGFC, VENTX, VEPH1, VEZF1, VEZT, VGF, VGLL2, VGLL3, VGLL4, VHL, VHRT, VIL1, VILL, VIM, VIM-AS1, VIP,
VIPAS39, VIPR1, VIPR2, VIRMA, VIRMA-DT, VKORC1, VKORC1L1, VLDLR-AS1, VMA12, VMA21, VMA22, VMAC, VMP1, VN1R1, VN1R53P, VN1R57P, VOPP1, VPS11, VPS13A, VPS13A-AS1, VPS13B, VPS13B-DT, VPS13C, VPS13D, VPS16,
VPS18, VPS25, VPS26A, VPS26B, VPS26C, VPS26CP1, VPS28, VPS29, VPS33A, VPS33B, VPS33B-DT, VPS35, VPS35L, VPS36, VPS37A, VPS37B, VPS37C, VPS37D, VPS39, VPS41, VPS45, VPS4A, VPS4B, VPS50, VPS51,
VPS52, VPS53, VPS54, VPS72, VPS8, VPS9D1, VRK1, VRK2, VRK3, VRTN, VSIG1, VSIG10, VSIG10L, VSIG4, VSIR, VSTM1, VSTM2A, VSTM2A-OT1, VTA1, VTI1A, VTI1B, VTN, VTRNA1-1, VTRNA1-3, VTRNA2-1,
VWA1, VWA2, VWA3A, VWA3B, VWA5A, VWA5B1, VWA5B2, VWA7, VWA8, VWA8-AS1, VWCE, VWDE, VXN, WAC, WAPL, WAPL-DT, WARS1, WARS2, WARS2-AS1, WAS, WASF1, WASF2, WASF5P, WASH3P, WASHC2C,
WASHC2FP, WASHC3, WASHC4, WASHC5, WASL, WASL-DT, WBP1, WBP11, WBP2, WBP2NL, WBP4, WDCP, WDFY1, WDFY2, WDFY3, WDFY4, WDHD1, WDPCP, WDR1, WDR11, WDR11-DT, WDR12, WDR13, WDR17, WDR18,
WDR19, WDR20, WDR24, WDR25, WDR26, WDR27, WDR3, WDR31, WDR33, WDR35, WDR35-DT, WDR36, WDR37, WDR38, WDR4, WDR41, WDR43, WDR44, WDR45, WDR45B, WDR46, WDR47, WDR48, WDR5, WDR53,
WDR54, WDR55, WDR59, WDR5B, WDR5B-DT, WDR6, WDR62, WDR7, WDR70, WDR72, WDR73, WDR74, WDR75, WDR76, WDR77, WDR81, WDR82, WDR83, WDR83OS, WDR86, WDR86-AS1, WDR87, WDR87BP, WDR89, WDR90,
WDR91, WDR93, WDR97, WDSUB1, WDTC1, WEE1, WEE2-AS1, WFDC1, WFDC12, WFDC13, WFDC2, WFDC21P, WFDC3, WFDC5, WFIKKN2, WFS1, WHAMM, WHR1, WHRN, WHSC1L2P, WIF1, WIPF1, WIPF2, WIPI1, WIPI2,
WIZ, WNK1, WNK2, WNK3, WNK4, WNT1, WNT10A, WNT10B, WNT11, WNT2B, WNT3, WNT4, WNT5A, WNT5B, WNT7A, WNT7B, WNT9B, WRAP53, WRAP73, WRN, WRNIP1, WSB1, WSB2, WSCD1, WSCD2,
WT1-AS, WTAP, WTAPP1, WWC1, WWC2, WWC2-AS2, WWC3, WWOX, WWP1, WWP2, WWTR1, WWTR1-AS1, XAB2, XAF1, XBP1, XCL1, XIAP, XIRP1, XIST, XKR5, XKR6, XKR9, XNDC1N, XPA, XPC,
XPNPEP1, XPNPEP2, XPNPEP3, XPO1, XPO4, XPO5, XPO6, XPO7, XPOT, XPOTP1, XPR1, XRCC1, XRCC2, XRCC3, XRCC4, XRCC5, XRCC6, XRN1, XRN2, XRRA1, XTBD1, XXYLT1, XYLB, XYLT1, XYLT2,
YAE1, YAE1-DT, YAF2, YAP1, YAP1-DT, YARS1, YARS2, YBEY, YBX1, YBX2, YBX3, YDJC, YEATS2, YES1, YIF1A, YIF1B, YIPF1, YIPF2, YIPF3, YIPF4, YIPF5, YIPF6, YIPF7, YJEFN3, YJU2,
YJU2B, YKT6, YLPM1, YME1L1, YOD1, YPEL1, YPEL2, YPEL3, YPEL3-DT, YPEL4, YPEL5, YRDC, YTHDC1, YTHDC2, YTHDF1, YTHDF2, YTHDF3, YWHAB, YWHAE, YWHAG, YWHAH, YWHAQ, YWHAQP5, YWHAQP9, YWHAZ,
YY1, YY1AP1, Y_RNA, Z68871.1, Z69733.1, Z82214.1, Z82243.1, Z93241.1, Z93930.2, Z94721.1, Z95114.4, Z97198.1, Z97653.1, Z98200.1, Z98752.4, Z98884.1, Z99572.1, Z99774.1, ZACN, ZAP70, ZAR1L, ZBBX, ZBED1, ZBED11, ZBED2,
ZBED3, ZBED3-AS1, ZBED4, ZBED5, ZBED5-AS1, ZBED6, ZBED8, ZBED8L, ZBP1, ZBTB1, ZBTB10, ZBTB11, ZBTB11-AS1, ZBTB12, ZBTB14, ZBTB16, ZBTB17, ZBTB18, ZBTB2, ZBTB20, ZBTB20-AS1, ZBTB20-AS4, ZBTB21, ZBTB22, ZBTB24,
ZBTB24-DT, ZBTB25, ZBTB26, ZBTB3, ZBTB32, ZBTB33, ZBTB34, ZBTB35, ZBTB37, ZBTB38, ZBTB39, ZBTB4, ZBTB40, ZBTB41, ZBTB42, ZBTB43, ZBTB44, ZBTB44-DT, ZBTB45, ZBTB46, ZBTB48, ZBTB49, ZBTB5, ZBTB6, ZBTB7A,
ZBTB7B, ZBTB7C, ZBTB9, ZC2HC1A, ZC2HC1C, ZC3H10, ZC3H11A, ZC3H12A, ZC3H12C, ZC3H12D, ZC3H13, ZC3H14, ZC3H15, ZC3H18, ZC3H3, ZC3H4, ZC3H6, ZC3H7A, ZC3H7B, ZC3H8, ZC3HAV1, ZC3HAV1L, ZC3HC1, ZC4H2, ZCCHC10,
ZCCHC17, ZCCHC18, ZCCHC2, ZCCHC24, ZCCHC4, ZCCHC7, ZCCHC8, ZCCHC9, ZCRB1, ZCWPW1, ZCWPW2, ZDBF2, ZDHHC1, ZDHHC11, ZDHHC12, ZDHHC13, ZDHHC14, ZDHHC15, ZDHHC16, ZDHHC17, ZDHHC18, ZDHHC19, ZDHHC1P1, ZDHHC2, ZDHHC20,
ZDHHC21, ZDHHC22, ZDHHC23, ZDHHC24, ZDHHC3, ZDHHC4, ZDHHC5, ZDHHC6, ZDHHC7, ZDHHC8, ZDHHC8BP, ZDHHC9, ZEB1, ZEB1-AS1, ZEB2, ZEB2-AS1, ZER1, ZFAND1, ZFAND2A, ZFAND2A-DT, ZFAND2B, ZFAND3, ZFAND3-DT, ZFAND4, ZFAND5,
ZFAND6, ZFAS1, ZFAT, ZFC3H1, ZFHX2, ZFHX3-AS1, ZFHX4, ZFP1, ZFP14, ZFP2, ZFP28, ZFP28-DT, ZFP3, ZFP3-DT, ZFP30, ZFP36, ZFP36L1, ZFP37, ZFP41, ZFP62, ZFP64, ZFP69, ZFP69B, ZFP82, ZFP90,
ZFP91, ZFPL1, ZFPM2, ZFR, ZFR2, ZFTA, ZFTRAF1, ZFX, ZFX-AS1, ZFYVE1, ZFYVE16, ZFYVE19, ZFYVE21, ZFYVE26, ZFYVE27, ZFYVE28, ZFYVE9, ZGPAT, ZGRF1, ZHX1, ZHX1-C8orf76, ZHX2, ZHX3, ZIC1, ZIC2,
ZIK1, ZKSCAN1, ZKSCAN2, ZKSCAN2-DT, ZKSCAN3, ZKSCAN4, ZKSCAN5, ZKSCAN7, ZKSCAN8, ZMAT1, ZMAT2, ZMAT3, ZMAT4, ZMAT5, ZMIZ1, ZMIZ1-AS1, ZMIZ2, ZMPSTE24, ZMYM1, ZMYM2, ZMYM3, ZMYM4, ZMYM5, ZMYM6, ZMYND11,
ZMYND12, ZMYND15, ZMYND19, ZMYND8, ZNF10, ZNF100, ZNF101, ZNF106, ZNF107, ZNF114, ZNF12, ZNF121, ZNF124, ZNF132, ZNF133, ZNF134, ZNF135, ZNF136, ZNF138, ZNF14, ZNF140, ZNF141, ZNF142, ZNF143, ZNF143-AS1,
ZNF146, ZNF148, ZNF154, ZNF155, ZNF16, ZNF160, ZNF165, ZNF169, ZNF17, ZNF174, ZNF175, ZNF18, ZNF180, ZNF181, ZNF182, ZNF184, ZNF185, ZNF189, ZNF19, ZNF195, ZNF2, ZNF20, ZNF200, ZNF202, ZNF204P,
ZNF207, ZNF211, ZNF212, ZNF213, ZNF213-AS1, ZNF215, ZNF217, ZNF219, ZNF22-AS1, ZNF221, ZNF222, ZNF223, ZNF224, ZNF225, ZNF225-AS1, ZNF226, ZNF227, ZNF229, ZNF23, ZNF230, ZNF230-DT, ZNF232, ZNF232-AS1, ZNF233, ZNF234,
ZNF235, ZNF236, ZNF236-DT, ZNF239, ZNF24, ZNF248, ZNF25, ZNF25-DT, ZNF250, ZNF251, ZNF252P, ZNF252P-AS1, ZNF253, ZNF254, ZNF256, ZNF257, ZNF26, ZNF260, ZNF263, ZNF264, ZNF266, ZNF267, ZNF268, ZNF271P, ZNF273,
ZNF274, ZNF276, ZNF277, ZNF28, ZNF280B, ZNF280C, ZNF280D, ZNF281, ZNF282, ZNF283, ZNF284, ZNF285, ZNF286A, ZNF286B, ZNF287, ZNF292, ZNF295-AS1, ZNF3, ZNF30, ZNF302, ZNF304, ZNF311, ZNF316, ZNF317, ZNF318,
ZNF319, ZNF32, ZNF320, ZNF321P, ZNF322, ZNF324, ZNF324B, ZNF326, ZNF329, ZNF331, ZNF333, ZNF334, ZNF335, ZNF337, ZNF337-AS1, ZNF33A, ZNF33B, ZNF34, ZNF341, ZNF341-AS1, ZNF343, ZNF345, ZNF346, ZNF347, ZNF35,
ZNF350, ZNF354A, ZNF354B, ZNF354C, ZNF358, ZNF362, ZNF365, ZNF367, ZNF37A, ZNF37BP, ZNF382, ZNF383, ZNF384, ZNF385B, ZNF385D, ZNF391, ZNF394, ZNF395, ZNF396, ZNF397, ZNF398, ZNF407, ZNF407-AS1, ZNF408, ZNF41,
ZNF410, ZNF414, ZNF415, ZNF416, ZNF417, ZNF419, ZNF420, ZNF423, ZNF425, ZNF426, ZNF426-DT, ZNF428, ZNF429, ZNF43, ZNF430, ZNF431, ZNF432, ZNF433-AS1, ZNF436, ZNF436-AS1, ZNF438, ZNF439, ZNF44, ZNF440, ZNF441,
ZNF442, ZNF443, ZNF444, ZNF445, ZNF446, ZNF449, ZNF45, ZNF451, ZNF460, ZNF460-AS1, ZNF461, ZNF462, ZNF470, ZNF470-DT, ZNF473, ZNF473-AS1, ZNF48, ZNF480, ZNF483, ZNF484, ZNF485, ZNF486, ZNF487, ZNF488, ZNF490,
ZNF491, ZNF492, ZNF493, ZNF496, ZNF497, ZNF500, ZNF501, ZNF502, ZNF503, ZNF503-AS2, ZNF506, ZNF507, ZNF510, ZNF511, ZNF511-PRAP1, ZNF512, ZNF513, ZNF514, ZNF516, ZNF516-AS1, ZNF517, ZNF518A, ZNF518B, ZNF521, ZNF524,
ZNF525, ZNF526, ZNF527, ZNF528, ZNF528-AS1, ZNF529, ZNF529-AS1, ZNF530, ZNF532, ZNF536, ZNF540, ZNF541, ZNF542P, ZNF543, ZNF544, ZNF546, ZNF547, ZNF548, ZNF549, ZNF550, ZNF551, ZNF552, ZNF554, ZNF555, ZNF557,
ZNF558, ZNF559, ZNF559-ZNF177, ZNF561, ZNF561-AS1, ZNF562, ZNF563, ZNF564, ZNF565, ZNF566, ZNF566-AS1, ZNF567, ZNF568, ZNF569, ZNF56P, ZNF57, ZNF570, ZNF571, ZNF571-AS1, ZNF572, ZNF573, ZNF574, ZNF575, ZNF576, ZNF577,
ZNF578, ZNF579, ZNF580, ZNF581, ZNF582, ZNF582-DT, ZNF583, ZNF584, ZNF585A, ZNF585B, ZNF586, ZNF587, ZNF587B, ZNF589, ZNF592, ZNF593, ZNF594, ZNF594-DT, ZNF596, ZNF597, ZNF598, ZNF599, ZNF600, ZNF603P, ZNF605,
ZNF606, ZNF606-AS1, ZNF607, ZNF609, ZNF610, ZNF611, ZNF613, ZNF614, ZNF615, ZNF616, ZNF619, ZNF620, ZNF621, ZNF622, ZNF623, ZNF624, ZNF626, ZNF627, ZNF628, ZNF629, ZNF630, ZNF638, ZNF639, ZNF641, ZNF644,
ZNF646, ZNF649, ZNF649-AS1, ZNF652, ZNF652-AS1, ZNF653, ZNF654, ZNF655, ZNF66, ZNF662, ZNF664, ZNF665, ZNF667, ZNF667-AS1, ZNF668, ZNF669, ZNF670, ZNF670-ZNF695, ZNF671, ZNF672, ZNF674, ZNF674-AS1, ZNF675, ZNF677, ZNF678,
ZNF680, ZNF682, ZNF684, ZNF687, ZNF687-AS1, ZNF688, ZNF689, ZNF69, ZNF691, ZNF691-DT, ZNF692, ZNF692-DT, ZNF696, ZNF697, ZNF699, ZNF7, ZNF70, ZNF700, ZNF701, ZNF702P, ZNF703, ZNF704, ZNF706, ZNF708, ZNF709,
ZNF71, ZNF710, ZNF711, ZNF713, ZNF714, ZNF718, ZNF721, ZNF723, ZNF724, ZNF726, ZNF732, ZNF736, ZNF737, ZNF738, ZNF74, ZNF740, ZNF746, ZNF747, ZNF747-DT, ZNF749, ZNF750, ZNF75A, ZNF75D, ZNF76, ZNF761,
ZNF763, ZNF764, ZNF765, ZNF767P, ZNF768, ZNF77, ZNF770, ZNF771, ZNF772, ZNF773, ZNF774, ZNF775, ZNF776, ZNF778, ZNF778-DT, ZNF780A, ZNF780B, ZNF781, ZNF782, ZNF783, ZNF784, ZNF785, ZNF786, ZNF787, ZNF789,
ZNF79, ZNF790, ZNF790-AS1, ZNF791, ZNF792, ZNF793, ZNF793-AS1, ZNF799, ZNF8, ZNF8-DT, ZNF8-ERVK3-1, ZNF800, ZNF804A, ZNF804B, ZNF805, ZNF808, ZNF81, ZNF813, ZNF814, ZNF816, ZNF816-ZNF321P, ZNF818P, ZNF821, ZNF823, ZNF826P,
ZNF827, ZNF829, ZNF83, ZNF830, ZNF831, ZNF835, ZNF836, ZNF837, ZNF839, ZNF84, ZNF84-DT, ZNF841, ZNF843, ZNF844, ZNF845, ZNF85, ZNF850, ZNF850-DT, ZNF852, ZNF853, ZNF860, ZNF862, ZNF865, ZNF875, ZNF876P,
ZNF879, ZNF880, ZNF888, ZNF890P, ZNF891, ZNF892, ZNF90, ZNF91, ZNF92, ZNF93, ZNF969P, ZNFX1, ZNG1A, ZNHIT1, ZNHIT2, ZNHIT3, ZNHIT6, ZNRD2, ZNRF1, ZNRF2, ZNRF3, ZPBP, ZPBP2, ZPLD2P, ZPR1,
ZRANB2, ZRANB2-DT, ZRANB3, ZRSR2, ZSCAN10, ZSCAN12, ZSCAN16, ZSCAN16-AS1, ZSCAN18, ZSCAN2, ZSCAN20, ZSCAN21, ZSCAN22, ZSCAN23, ZSCAN25, ZSCAN26, ZSCAN29, ZSCAN30, ZSCAN31, ZSCAN32, ZSCAN5A, ZSCAN5A-AS1, ZSCAN9, ZSWIM1, ZSWIM3,
ZSWIM4, ZSWIM5, ZSWIM6, ZSWIM7, ZSWIM8, ZSWIM8-AS1, ZSWIM9, ZUP1, ZW10, ZWILCH, ZWINT, ZXDC, ZYG11B, ZYX, ZZEF1, ZZZ3
